# NADPH dehydrogenase activity

Organism: Pseudomonas aeruginosa PAO1
Source: Gene Ontology annotations
Aspect: molecular function
Evidence codes: IEA electronic annotation

Catalysis of the reaction: NADPH + H+ + acceptor = NADP+ + reduced acceptor.

Genes annotated directly (1):
- PA3723 (FMN oxidoreductase): enables, IEA

Further genes annotated to more specific terms (7):
azoR1, PA1225, PA2580, PA2680, PA3567, qor, wrbA

Identifier: GO:0003959
Parent terms: is a oxidoreductase activity, acting on NAD(P)H
Child terms with annotated genes: quinone reductase (NADPH) activity (5); NADPH dehydrogenase (quinone) activity (2)
